# GOBP_NEGATIVE_REGULATION_OF_FAS_SIGNALING_PATHWAY

Organism: Homo sapiens
Source: MSigDB 2026.2.Hs, GO biological process

negative regulation of Fas signaling pathway

Members (5):
IL7R, IL2RG, IL7, TMBIM1, SMAD5

Exact source: GO:1902045
